protein localization to lipid droplet
Homo sapiens, Gene Ontology annotations

A process in which a protein is transported to, or maintained in, a location on or within a lipid droplet.

Identifier: GO:1990044
Synonyms: protein localisation to adiposome; protein localisation to lipid body; protein localisation to lipid droplet; protein localisation to lipid particle; protein localization to adiposome; protein localization to lipid body
Parent terms: is a protein localization to organelle
Aspect: biological process
Evidence codes: IBA biological aspect of ancestor; IDA direct assay; IEA electronic annotation; IMP mutant phenotype

Genes annotated directly (3):
- AUP1 (AUP1 lipid droplet regulating VLDL assembly factor): involved in, IDA PMID:21127063; IMP PMID:23223569
- PRKAA1 (protein kinase AMP-activated catalytic subunit alpha 1): involved in, IDA PMID:34077757; IBA; IEA
- PRKAA2 (protein kinase AMP-activated catalytic subunit alpha 2): involved in, IDA PMID:34077757; IBA; IEA
